Compound: ibipinabant
Species: Homo sapiens
Database: Probes & Drugs

Targets (4):
- CNR1 (cannabinoid receptor 1): biochemical pActivity 8.19; cellular pActivity 7.6
- GSP2: biochemical pActivity 5.1
- CNR2 (cannabinoid receptor 2): biochemical pActivity 5.1
- RAN (RAN, member RAS oncogene family): biochemical pActivity 8.11
